# Corneal erosion

Organism: Homo sapiens
Source: Enrichr library DisGeNET
Set type: genes associated with a disease
Resource: https://www.disgenet.org

Genes (23):
ABCA12, MMP1, ALDH3A2, TGM1, NIPAL4, TGFBI, COL4A3, COL7A1, ELP1, PNPLA1, COL17A1, SPINT2, FERMT1, ALOXE3, GNPTAB, FOXC2, COL4A5, COL4A4, ALOX12B, CERS3, MBTPS2, TP63, KIFBP
